Organism: Homo sapiens
Source: MSigDB 2026.2.Hs, Human Phenotype Ontology

Members (67):
- ERAP1 (endoplasmic reticulum aminopeptidase 1)
- CCR1 (C-C motif chemokine receptor 1)
- WAS (WASP actin nucleation promoting factor)
- UBAC2 (UBA domain containing 2)
- PTPN22 (protein tyrosine phosphatase non-receptor type 22)
- IL12A (interleukin 12A)
- TREX1 (three prime repair exonuclease 1)
- HLA-DPA1 (major histocompatibility complex, class II, DP alpha 1)
- TBK1 (TANK binding kinase 1)
- POLR3F (RNA polymerase III subunit F)
- C4A (complement C4A (Chido/Rodgers blood group))
- IL23R (interleukin 23 receptor)
- HLA-B (major histocompatibility complex, class I, B)
- NLRP3 (NLR family pyrin domain containing 3)
- DNASE1L3 (deoxyribonuclease 1L3)
- MYD88 (MYD88 innate immune signal transduction adaptor)
- CIITA (class II major histocompatibility complex transactivator)
- MVK (mevalonate kinase)
- DOCK8 (dedicator of cytokinesis 8)
- DNASE1 (deoxyribonuclease 1)
- MLX (MAX dimerization protein MLX)
- PTPN6 (protein tyrosine phosphatase non-receptor type 6)
- IFIH1 (interferon induced with helicase C domain 1)
- OTULIN (OTU deubiquitinase with linear linkage specificity)
- FAS (Fas cell surface death receptor)
- P4HA2 (prolyl 4-hydroxylase subunit alpha 2)
- PSTPIP1 (proline-serine-threonine phosphatase interacting protein 1)
- CFI (complement factor I)
- PRTN3 (proteinase 3)
- OAS2 (2'-5'-oligoadenylate synthetase 2)
- SCN9A (sodium voltage-gated channel alpha subunit 9)
- KLRC4 (killer cell lectin like receptor C4)
- STAT4 (signal transducer and activator of transcription 4)
- SCN11A (sodium voltage-gated channel alpha subunit 11)
- IFNGR1 (interferon gamma receptor 1)
- SCN10A (sodium voltage-gated channel alpha subunit 10)
- HLA-DPB1 (major histocompatibility complex, class II, DP beta 1)
- HLA-DRB1 (major histocompatibility complex, class II, DR beta 1)
- XIAP (X-linked inhibitor of apoptosis)
- IL12B (interleukin 12B)
- IL12A-AS1 (IL12A antisense RNA 1)
- SLC22A4 (solute carrier family 22 member 4)
- ADA2 (adenosine deaminase 2)
- PGM3 (phosphoglucomutase 3)
- CASP10 (caspase 10)
- FASLG (Fas ligand)
- ACP5 (acid phosphatase 5, tartrate resistant)
- FCGR2B (Fc gamma receptor IIb)
- TRAF3 (TNF receptor associated factor 3)
- IL12RB1 (interleukin 12 receptor subunit beta 1)
- C1QB (complement C1q B chain)
- FCGR2A (Fc gamma receptor IIa)
- SYK (spleen associated tyrosine kinase)
- CTLA4 (cytotoxic T-lymphocyte associated protein 4)
- SH2D1A (SH2 domain containing 1A)
- MAN2B2 (mannosidase alpha class 2B member 2)
- HCK (HCK proto-oncogene, Src family tyrosine kinase)
- LYN (LYN proto-oncogene, Src family tyrosine kinase)
- MEFV (MEFV innate immunity regulator, pyrin)
- PNP (purine nucleoside phosphorylase)
- ARPC1B (actin related protein 2/3 complex subunit 1B)
- NOD2 (nucleotide binding oligomerization domain containing 2)
- TLR4 (toll like receptor 4)
- IL10 (interleukin 10)
- TNFRSF1A (TNF receptor superfamily member 1A)
- NFKBIL1 (NFKB inhibitor like 1)
- CD244 (CD244 molecule)

Gene list: HP_VASCULITIS
Vasculitis. Inflammation of blood vessel. [https://orcid.org/0000-0002-0736-9199]
Exact source: HP:0002633
